# HP_PERIMEMBRANOUS_VENTRICULAR_SEPTAL_DEFECT

Organism: Homo sapiens
Source: MSigDB 2026.2.Hs, Human Phenotype Ontology

Perimembranous ventricular septal defect. A ventricular septal defect that is confluent with and involves the membranous septum and is bordered by an atrioventricular valve, not including the type 3 VSDs. [HPO_CONTRIBUTOR:DDD_dbrown, PMID:10798413]

Members (29):
- ALG8 (ALG8 alpha-1,3-glucosyltransferase)
- ATRX (ATRX chromatin remodeler)
- BMP2 (bone morphogenetic protein 2)
- CALM3 (calmodulin 3)
- CHD3 (chromodomain helicase DNA binding protein 3)
- CIROZ (ciliated left-right organizer protein containing ZP-N domains)
- CITED2 (Cbp/p300 interacting transactivator with ED-rich tail 2)
- CLXN (calaxin)
- COG7 (component of oligomeric golgi complex 7)
- CREBBP (CREB binding lysine acetyltransferase)
- EP300 (EP300 lysine acetyltransferase)
- ERI1 (exoribonuclease 1)
- FDXR (ferredoxin reductase)
- FH (fumarate hydratase)
- GATA6 (GATA binding protein 6)
- GJA5 (gap junction protein alpha 5)
- GJA8 (gap junction protein alpha 8)
- HYAL2 (hyaluronidase 2)
- MEIS2 (Meis homeobox 2)
- MYH7 (myosin heavy chain 7)
- NAA10 (N-alpha-acetyltransferase 10, NatA catalytic subunit)
- NDUFB7 (NADH:ubiquinone oxidoreductase subunit B7)
- NDUFC2 (NADH:ubiquinone oxidoreductase subunit C2)
- NUP188 (nucleoporin 188)
- PUF60 (poly(U) binding splicing factor 60)
- RAD21 (RAD21 cohesin complex component)
- SEC31A (SEC31 homolog A, COPII component)
- TBX5 (T-box transcription factor 5)
- THOC6 (THO complex subunit 6)

Exact source: HP:0011682
